CCDC175 (Homo sapiens): relations recorded in curated interaction databases

CCDC175 interacts with PDS5A (BioGRID) [PMID 31010829]; SMC1A (BioGRID) [PMID 31010829]; STAG2 (BioGRID) [PMID 31010829]; TP53 (BioGRID) [PMID 32807901].